GO term: adenylate cyclase activator activity
Species: Schizosaccharomyces pombe
Database: Gene Ontology annotations
Description: Binds to and increases the activity of adenylate cyclase.
Identifier: GO:0010856
Parent terms: is a cyclase activator activity; is a adenylate cyclase regulator activity
Aspect: molecular function
Evidence codes: IDA direct assay; IMP mutant phenotype

Genes annotated directly (1):
- gpa2 (heterotrimeric G protein alpha-2 subunit Gpa2): enables, IDA (has input cyr1) PMID:15831585; IDA (has input cyr1) PMID:15925945; IMP (has input cyr1) PMID:20139237
